Organism: Mus musculus
Source: MSigDB 2026.2.Mm, Mammalian Phenotype Ontology

Members (97):
- Wfdc1 (WAP four-disulfide core domain 1)
- Sele (selectin, endothelial cell)
- Ppard (peroxisome proliferator activator receptor delta)
- Nckipsd (NCK interacting protein with SH3 domain)
- Fndc3b (fibronectin type III domain containing 3B)
- Prelp (proline arginine-rich end leucine-rich repeat)
- Selplg (selectin, platelet (p-selectin) ligand)
- Bcl2 (B cell leukemia/lymphoma 2)
- Fut4 (fucosyltransferase 4)
- Palld (palladin, cytoskeletal associated protein)
- Sell (selectin, lymphocyte)
- Coro2b (coronin, actin binding protein, 2B)
- Calr (calreticulin)
- Rapgef1 (Rap guanine nucleotide exchange factor (GEF) 1)
- Daam1 (dishevelled associated activator of morphogenesis 1)
- Tmem182 (transmembrane protein 182)
- Ccr2 (C-C motif chemokine receptor 2)
- Rapgef6 (Rap guanine nucleotide exchange factor (GEF) 6)
- Myo9a (myosin IXa)
- Pomt2 (protein-O-mannosyltransferase 2)
- Galnt1 (polypeptide N-acetylgalactosaminyltransferase 1)
- Itga2b (integrin alpha 2b)
- B4gat1 (beta-1,4-glucuronyltransferase 1)
- Gcnt1 (glucosaminyl (N-acetyl) transferase 1, core 2)
- Flnb (filamin, beta)
- Dlc1 (deleted in liver cancer 1)
- Bmal1 (basic helix-loop-helix ARNT like 1)
- Rapgef2 (Rap guanine nucleotide exchange factor (GEF) 2)
- Cripto (cripto, EGF-CFC family member)
- Myh9 (myosin, heavy polypeptide 9, non-muscle)
- Itgb7 (integrin beta 7)
- Brca1 (breast cancer 1, early onset)
- Selp (selectin, platelet)
- Itga2 (integrin alpha 2)
- Adam17 (a disintegrin and metallopeptidase domain 17)
- Cd24a (CD24a antigen)
- Pax5 (paired box 5)
- Fermt2 (fermitin family member 2)
- Dsg2 (desmoglein 2)
- Slc35c1 (solute carrier family 35, member C1)
- Nos1 (nitric oxide synthase 1, neuronal)
- Sdc4 (syndecan 4)
- Itga11 (integrin alpha 11)
- Mxra7 (matrix-remodelling associated 7)
- Dnm1l (dynamin 1-like)
- Tgm2 (transglutaminase 2, C polypeptide)
- Pak4 (p21 (RAC1) activated kinase 4)
- Dsg3 (desmoglein 3)
- Ppp5c (protein phosphatase 5, catalytic subunit)
- F2rl1 (F2R like trypsin receptor 1)
- F3 (coagulation factor III, tissue factor)
- Mfge8 (milk fat globule EGF and factor V/VIII domain containing)
- Nos3 (nitric oxide synthase 3, endothelial cell)
- Postn (periostin, osteoblast specific factor)
- Adora2b (adenosine A2b receptor)
- Ptpra (protein tyrosine phosphatase receptor type A)
- Cd82 (CD82 antigen)
- Tns1 (tensin 1)
- Itgam (integrin alpha M)
- Tcf23 (transcription factor 23)
- Fermt1 (fermitin family member 1)
- Cd44 (CD44 antigen)
- Vcl (vinculin)
- Mtss1 (MTSS I-BAR domain containing 1)
- Shc1 (src homology 2 domain-containing transforming protein C1)
- Aoc3 (amine oxidase, copper containing 3)
- Itgb3 (integrin beta 3)
- Chst4 (carbohydrate sulfotransferase 4)
- Cln3 (CLN3 lysosomal/endosomal transmembrane protein, battenin)
- Slit2 (slit guidance ligand 2)
- Tuft1 (tuftelin 1)
- Por (cytochrome p450 oxidoreductase)
- Clic4 (chloride intracellular channel 4)
- Itga8 (integrin alpha 8)
- Itgal (integrin alpha L)
- Rhob (ras homolog family member B)
- Itgb1 (integrin beta 1 (fibronectin receptor beta))
- St3gal6 (ST3 beta-galactoside alpha-2,3-sialyltransferase 6)
- Myh11 (myosin, heavy polypeptide 11, smooth muscle)
- Arhgap25 (Rho GTPase activating protein 25)
- Zyx (zyxin)
- Pkp1 (plakophilin 1)
- Gmnn (geminin)
- Col13a1 (collagen, type XIII, alpha 1)
- Mrtfb (myocardin related transcription factor B)
- Fas (Fas cell surface death receptor)
- Glg1 (golgi apparatus protein 1)
- Actn4 (actinin alpha 4)
- Vezt (vezatin, adherens junctions transmembrane protein)
- Adipoq (adiponectin, C1Q and collagen domain containing)
- Itgb4 (integrin beta 4)
- Edil3 (EGF-like repeats and discoidin I-like domains 3)
- Myo1f (myosin IF)
- Serpinb5 (serine (or cysteine) peptidase inhibitor, clade B, member 5)
- Coro7 (coronin 7)
- Ston1 (stonin 1)
- Adam5 (a disintegrin and metallopeptidase domain 5)

Gene list: MP_ABNORMAL_CELL_ADHESION
altered ability of a cell to adhere to another cell or to a non-cellular component of the environment
Exact source: MP:0003566
